# KYSE150_OESOPHAGUS

Organism: Homo sapiens
Source: Harmonizome dataset CCLE Cell Line Proteomics
Set type: cell line
Association: gene-cell line associations by differential expression of genes across cell lines
Measurement: protein expression by mass spectrometry

Esophageal Squamous Cell Carcinoma cell line (Cancer Cell Line Encyclopedia)

Genes (305):
TMOD1 ARK2N ALG8 VPS72 SCN11A SQLE CD47 COL5A1 RAP2A POLR2G GSTM1 PGS1 KMO RAD51 APOC1 RBAK MCL1 NT5DC3 LAMA1 NIPAL1 RGN POLR1C CYB561 SLC35A3 AKR1C3
MIEF1 CBARP KCTD13 NEK3 MRPL36 HLA-DPA1 VAMP4 KIF7 CASP9 RIC1 DPH7 PSMD4 POT1 SSR3 CRYM RAD54L2 ATG4A TECPR2 SAPCD2 STRN4 ALAD CPM NIPSNAP2 KLF5 PDIA6
SMYD4 PCGF1 MYO5C NOSTRIN GNL3 COL2A1 TIMM9 MSH6 HEG1 TCEAL4 LPCAT3 FAM168A CASP5 FMR1 CNP PPIF SERPINI1 SMARCAD1 MDM2 UBE2S ZC3H11A ACAT2 HPS4 EIF2S1 TMEM230
IFT70A RPA1 BOLA1 CRADD ZNF771 MTOR SATB1 RNF216 ZNF598 ALDOC DAD1 PRSS8 SEZ6L2 SUMO1 LPIN3 SLC9A1 ZNF318 FZR1 SERINC5 PXN DBNL SGCD AMPD3 DNAJA4 ZNF408
ADAM10 SAP30 MYADM ZNF326 CNGB1 DCPH1 PTRHD1 B4GALT4 COX14 UGDH PDCD11 IFT52 TMEM259 AFP CARD16 CUEDC1 SULT2B1 RAD17 LRRC8D PCBP4 ITPA PBX3 TRAPPC2 EML5 APOM
MECOM EIF4G1 VBP1 TFRC RAC1 MSANTD2 HMGN5 MRPS22 LMO7 DPP4 CPSF4 PRKAR2B GTF2A2 SH3BP5 KCNN4 PTPN6 LSM8 ACAP3 BRD8 NONO RWDD2B ADCY3 SNU13 TTLL12 ZFTRAF1
ANKRD39 SRGAP3 SRP14 FRMD8 AGK BAG2 CENPK ARID2 DPY19L4 SUGP1 POLDIP3 HID1 MB RAD50 SPRY1 SEMA4D NSF RCHY1 PELI3 DOT1L PRPF31 RPL24 THTPA RNASET2 CST6
LIN9 RCC1 ACTBL2 PSMA7 GSTA5 ETF1 CLGN GNL3L KDM5A SDHAF2 ALDH18A1 SRFBP1 WDR73 ALG6 DLG2 MOB3A UBE2E1 AGAP3 CA9 POMT1 TMEM51 BZW1 SLC3A2 PLEK2 CLASP1
SMPD2 RCSD1 THOC3 HNRNPU ZC3HAV1 PI4KA ERP29 ITGA7 GANAB UBE4A HDHD3 EPHA5 SLC25A52 SULT1A3 GRN HNRNPM RAB13 PCBP3 CLK1 FYN PIAS3 GRPEL1 TCIRG1 SNX14 DCHS2
RNH1 WIPI1 MBD6 CTPS2 ATP9B ACAA2 LDHD MMUT ALDH5A1 STXBP2 RPL15 NOTCH3 PUM1 MYLK TYW5 EIF3K PSMB3 PPP2R1B CNPY2 GPA33 TM9SF3 FSTL1 FAM234A SFXN4 YTHDC1
TMEM168 RMDN1 OXLD1 MAPK10 RBMX2 TMEM120B ARFGAP3 ZNF552 P3H3 MYO5A FOXP4 DAAM1 IFFO1 EBF4 NDUFA11 BCL2 PEX19 LYPLA1 KIFC1 WIZ PFKFB4 LOXL3 DAPK3 MARCHF7 PCLAF
ZNF580 UFD1 CDK19 LSM6 SAMSN1 SEC31A KDM2B ZC3H14 LRP1 HNRNPD EXOSC3 NRG1 CNOT1 BHMT CTNNB1 MANBA AHNAK2 RPL27 TAGLN POLE4 TMED9 CSRP2 TLR9 CHSY1 CHDH
LMNA INO80C POLR3F COX15 GPX2

Link: https://depmap.org/portal/cell_line/KYSE150_OESOPHAGUS
